# Abnormal Bone Structure

Organism: Homo sapiens
Source: Harmonizome dataset DisGeNET Gene-Disease Associations
Set type: disease
Association: gene-disease associations curated from genetic association studies
Measurement: genetic association by data aggregation from genome-wide association and other genetic association studies

Any anomaly in the composite material or the layered arrangement of the bony skeleton. (Human Phenotype Ontology, HP_0003330)

Genes (7):
- HBB (hemoglobin subunit beta)
- HBG2 (hemoglobin subunit gamma 2)
- TBXAS1 (thromboxane A synthase 1)
- FGF23 (fibroblast growth factor 23)
- KLF1 (KLF transcription factor 1)
- PTH (parathyroid hormone)
- HBG1 (hemoglobin subunit gamma 1)

Link: https://www.disgenet.org/browser/0/1/0/C4025630
